Gene set: Sialic Acids
Species: Homo sapiens
Database: Harmonizome dataset CTD Gene-Chemical Interactions
Description: Any of the N-acylneuraminic acids and their esters and other derivatives of the alcoholic hydroxy groups. (Chemical Entities of Biological Interest Ontology, CHEBI_26667)
Link: http://ctdbase.org/detail.go?type=chem&acc=D012794
Set type: chemical
Association: gene-chemical associations by manual literature curation
Measurement: association by literature curation

Genes (9):
ATG5, BAX, BCL2, BECN1, CASP1, IL1B, NOX1, PARP1, TLR4
